Organism: Pseudomonas aeruginosa PAO1
Source: Gene Ontology annotations
Aspect: biological process
Evidence codes: IEA electronic annotation

Genes annotated directly (1):
- cyaB (protein CyaB): involved in, IEA

Further genes annotated to more specific terms (142):
phoR narX parR narL PA2137 PA4381 amgS PA4380 PA2656 PA1459 PA0179 algZ PA5484 PA0991 PA2479 PA4886 phoP PA3077 mifS PA3206 PA3044 PA4396 parS ntrB pprB
PA4398 fleS roxS PA4036 PA1336 PA0930 PA2824 pfeS PA1158 retS PA2798 PA0034 PA1437 PA3346 PA0178 rocA1 PA1458 PA2523 PA1243 bfiS PA2480 PA2583 PA2882 pprA chpB
erdR PA3191 ercS pilG phoQ pilS PA2657 fimL PA4032 pilH cbrA PA1611 PA0601 wspR ercS' PA0033 kdpE PA0173 ladS aruS creB PA2572 PA3204 eraR PA2571
PA3462 PA3045 PA3078 PA1438 bphP phoB PA4080 creC PA4983 pmrA gltR PA1396 PA5166 roxR PA3714 pfeR PA0929 irlR wspE algB gacS PA1978 eraS mifR rocR
PA4112 PA1157 algR PA5165 PA2524 bfiR PA0757 copR cbrB PA1335 PA1785 kdpD PA0267 pmrB PA2177 pilR PA4781 PA1510 copS cheY ntrC cheB3 PA3271 PA2376 bfmS
bfmR PA3349 PA2899 fimX rocS1 PA4843 PA5530 PA3345 PA0600 PA2881 amgR PA1397 PA5364 fleR gacA PA0756 chpA

GO term: intracellular signal transduction
The process in which a signal is passed on to downstream components within the cell, which become activated themselves to further propagate the signal and finally trigger a change in the function or state of the cell.
Identifier: GO:0035556
Parent terms: is a signal transduction
Child terms with annotated genes: phosphorelay signal transduction system (140); osmosensory signaling pathway (3); endoplasmic reticulum unfolded protein response (1)
